# Brittle Teeth MP:0000126

Organism: Mus musculus
Source: Enrichr library MGI Mammalian Phenotype Level 4 2024
Set type: genes associated with a phenotype
Resource: http://www.informatics.jax.org/

Genes (10):
- Gja1 (gap junction protein, alpha 1)
- Sp6 (trans-acting transcription factor 6)
- Msx2 (msh homeobox 2)
- Dspp (dentin sialophosphoprotein)
- Satb2 (special AT-rich sequence binding protein 2)
- Nfic (nuclear factor I/C)
- Slc4a4 (solute carrier family 4 (anion exchanger), member 4)
- Amelx (amelogenin, X-linked)
- Grem2 (gremlin 2, DAN family BMP antagonist)
- Nectin1 (nectin cell adhesion molecule 1)
